Relations of Homo sapiens RFTN2 in curated interaction databases, through Pathway Commons

RFTN2 interacts with CCDC88A (IntAct/BioGRID) [PMID 28514442, 33961781]; MEOX2 (BioGRID) [PMID 32296183]; NMT1 (IntAct/BioGRID) [PMID 28514442]; NMT2 (BioGRID) [PMID 33961781]; POMT1 (IntAct/BioGRID) [PMID 28514442, 33961781]; POMT2 (IntAct/BioGRID) [PMID 28514442, 33961781]; RABGAP1L (IntAct/BioGRID) [PMID 28514442, 33961781]; TNNI2 (IntAct/BioGRID) [PMID 28514442, 33961781]; USP30 (IntAct/BioGRID) [PMID 28514442, 33961781].